COMPOUND 35 [PMID: 22902653]
Homo sapiens, DGIdb

Targets (4):
- TESK1 (testis associated actin remodelling kinase 1): inhibitor; GuideToPharmacology
- LIMK1 (LIM domain kinase 1): inhibitor; GuideToPharmacology
- TESK2 (testis associated actin remodelling kinase 2): inhibitor; GuideToPharmacology
- LIMK2 (LIM domain kinase 2): inhibitor; GuideToPharmacology
